# abnormal bone ossification

Organism: Mus musculus (genes given as human orthologs)
Source: Harmonizome dataset MPO Gene-Phenotype Associations
Set type: phenotype
Association: gene-phenotype associations from phenotyping studies of knockout mice
Measurement: association by various assays depending on phenotype

Any anomaly in the formation of bone or of a bony substance, or the conversion of fibrous tissue or of cartilage into bone or a bony substance. (Human Phenotype Ontology, HP_0011849)

Genes (293):
ACAP3, ACP2, ACP5, ACVR1, ADIPOQ, ALKBH1, ALPL, AMER1, ANKH, ANO6, ANXA1, APAF1, ATF4, AXIN2, BGN, BMAL1, BMP5, BMP6, BMP7, BMPR2, BTG3, CALCB, CALCR, CASP3, CASR,
CAV1, CBFB, CCN2, CCN3, CD68, CDKN1C, CEBPB, CHUK, CISD2, CLCN7, CNMD, CNN1, CNOT3, COL11A1, COL12A1, COL1A1, COL1A2, COL2A1, CPAP, CREB3L1, CREBBP, CRH, CRTAP, CSF1, CSF1R,
CST5, CTHRC1, CTNNB1, CYP24A1, CYP27B1, DCHS1, DDR1, DHRS3, DKK2, DLL3, DLX5, DMP1, DNM3OS, DPPA4, DUSP6, EBF1, EDNRB, EGR2, EIF2AK3, EN1, ENPP1, ERF, ESR1, ESR2, EVC,
EXT2, FAM117B, FAT4, FGF18, FGF23, FGFR1, FGFR2, FGFR3, FGFRL1, FH, FIG4, FIRRM, FLNB, FNDC3B, FOSL2, FOXC1, FOXC2, FREM1, FSTL1, FUZ, FZD9, GATA1, GC, GCM2, GDF5,
GFRA4, GHR, GJA1, GLCE, GLI2, GLI3, GNAS, GPC3, GPRC6A, GSK3B, HDAC4, HDAC8, HELLS, HHAT, HIVEP3, HOXA4, HOXC10, HOXD13, HS2ST1, HSPG2, HTR1B, IBSP, ID4, IGF1, IGF1R,
IGF2, IGF2R, IHH, IL10, IL6ST, INPP4B, INPP5E, IRF6, IRS1, ISG15, ITGB1BP1, ITGB2, KAT6B, KCNJ16, KL, KLF10, LASP1, LMNA, LMNB1, LNPK, LRP5, LRP6, LRRK1, LTBP3, MAFB,
MECOM, MED31, MEF2C, MEGF8, MEPE, MGAT2, MGP, MIA3, MKS1, MLLT3, MMP13, MMP14, MMP9, MSX2, MYF5, MYF6, MYOG, NABP2, NACA, NBR1, NDST1, NELL1, NFE2, NFIX, NIPBL,
NKX3-2, NOG, NOS2, NOS3, NPR2, NPR3, NPY2R, NSD2, NSDHL, OSTM1, PAPPA, PAPSS2, PBX3, PCGF2, PDGFRA, PDS5A, PDS5B, PER2, PEX2, PEX7, PGR, PHEX, PHF14, PHOSPHO1, PKD1,
PKDCC, PLAGL1, PLK2, POSTN, PPARG, PRDM16, PRDM5, PRKAR1A, PRKCD, PRKG2, PRLR, PRRX1, PSEN1, PTCH1, PTGS2, PTH, PTH1R, PTHLH, PTPN2, PYY, RASSF2, RGN, RHBDF2, RNF169, RNF2,
ROR2, RPL29, RPS6KA3, RPS7, RSPO2, RUNX2, RYR1, SATB2, SBNO2, SFRP2, SH3BP2, SIGLEC15, SIK3, SIN3B, SIX1, SLC20A1, SLC26A2, SLC34A1, SMPD3, SOST, SOX11, SOX5, SOX9, SP3, SP7,
SPP1, SQSTM1, SRC, STAG1, SUCO, TAB1, TACC3, TBX15, TBX22, TBXT, TCF15, TCIRG1, TGFB1, TGFBR1, THBS3, THRA, THRB, TMEM107, TMEM119, TMEM64, TNFAIP1, TNFRSF11A, TNNT3, TOB1, TRIP11,
TRPC3, TRPS1, TTLL4, TWIST1, TWSG1, TYROBP, USP1, UTF1, VANGL2, VDR, WDR19, WNT3A, WNT5A, WWTR1, XYLB, XYLT1, ZEB1, ZNF202

Link: http://www.informatics.jax.org/searches/Phat.cgi?id=MP:0008271
